Set: RhoGAP
Species: Homo sapiens
Database: Enrichr library Pfam InterPro Domains
Set type: genes whose proteins contain a domain or belong to a family
Resource: ftp://ftp.ebi.ac.uk/pub/databases/interpro/

Genes (61):
ARHGAP24, ARHGAP5, PIK3R2, CHN1, ARHGAP8, DEPDC1, ARHGAP4, ARHGAP31, ARHGAP33, ARHGAP35, ABR, SYDE1, TAGAP, STARD8, RP13-102H20.1, ARAP1, ARAP2, ARHGAP10, ARHGAP44, SH3BP1, RACGAP1, ARHGAP32, ARHGAP30, IPR000198, ARHGAP11B,
SRGAP2, LOC728468, ARHGAP1, ARHGAP21, ARHGAP11A, ARHGAP28, SRGAP1, ARHGAP19, STARD13, ARHGAP45, OCRL, ARHGAP29, ARHGAP27, OPHN1, ARHGAP9, ARHGAP39, ARHGAP12, FAM13B, ARHGAP17, GMIP, PIK3R1, ARAP3, RALBP1, ARHGAP26, ARHGAP15,
ARHGAP18, DEPDC1B, ARHGAP22, CHN2, DLC1, ARHGAP20, SRGAP3, INPP5B, BCR, ARHGAP6, ARHGAP25
